Organism: Sus scrofa
Source: Gene Ontology annotations
Aspect: cellular component
Evidence codes: IBA biological aspect of ancestor; IDA direct assay; IEA electronic annotation; ISS sequence or structural similarity

Genes annotated directly (5):
- ACRBP (acrosin binding protein): is active in, IBA | located in, IDA PMID:8144514; ISS; IEA
- CLPSL2 (colipase like 2): is active in, IEA
- DYNLT4 (dynein light chain Tctex-type 4): located in, IEA; ISS
- HYAL3 (hyaluronidase 3): located in, IEA; ISS | is active in, IBA
- PRKACA (protein kinase cAMP-activated catalytic subunit alpha): located in, ISS

Genes annotated directly: located in, IEA (51):
A0A8W4FFL9 A0A8W4FMZ7 ABHD2 ACTL7A ACTL9 ATP6V0A2 ATP6V1E2 ATP8B3 CALCR CAPN11 CDC42 CFAP65 DCXR DLD DPEP3 EPPIN GOLGA1 ICA1L IFT20 IL4I1 IQCF2 LOC100154405 LOC100156421 LOC100515049 LOC100620512
MORN3 NCF2 OSBP2 PCSK4 PLCZ1 POMT1 RAB2B RAB3A RACGAP1 SCNN1A SEPTIN14 SLIRP SNAPIN SPACA1 SPACA7 SPACDR SPAG17 SPATA1 SPATA16 SYT8 TBC1D21 TCP1 TEKT3 TRIM36 TSSK2
TXNDC8

Genes annotated directly: is active in, IBA (5):
- TCP11 (t-complex 11)
- DKKL1
- LY6K (lymphocyte antigen 6 family member K)
- TMPRSS12 (transmembrane serine protease 12)
- LYZL6 (lysozyme like 6)

Genes annotated directly: is active in, IBA | located in, IEA (16):
LYZL4, CATSPER3, IQUB, SPACA3, ENKUR, SPESP1, FAM170B, IQCF1, PRSS37, ZPBP, SPINK2, MROH2B, ACR, SPACA9, CABS1, LRGUK

Further genes annotated to more specific terms (15):
- IZUMO3 (IZUMO family member 3)
- TMEM95 (transmembrane protein 95)
- CYLC1 (cylicin 1)
- SERPINA5 (serpin family A member 5)
- TMEM190 (transmembrane protein 190)
- FLOT2 (flotillin 2)
- CAV2 (caveolin 2)
- MFGE8 (milk fat globule EGF and factor V/VIII domain containing)
- F1SP87
- CCDC136 (coiled-coil domain containing 136)
- CD46 (CD46 molecule)
- SLC2A3 (solute carrier family 2 member 3)
- TRIP11 (thyroid hormone receptor interactor 11)
- PLA1A (phospholipase A1 member A)
- USP8 (ubiquitin specific peptidase 8)

GO term: acrosomal vesicle
A structure in the head of a spermatozoon that contains acid hydrolases, and is concerned with the breakdown of the outer membrane of the ovum during fertilization. It lies just beneath the plasma membrane and is derived from the lysosome.
Identifier: GO:0001669
Synonyms: acrosomal granule; acrosome
Parent terms: is a secretory granule
Child terms with annotated genes: acrosomal membrane (22); acrosomal matrix (3)
